Sin3-type complex
Danio rerio, Gene Ontology annotations

Any of a number of evolutionarily conserved histone deacetylase complexes (HDACs) containing a core consisting of a paired amphipathic helix motif protein (e.g. Sin3p in S. cerevisiae, Pst1 in S. pombe or Sin3A in mammals) at least one class I histone deacetylase (e.g. Rpd3p in S. cerevisiae, Clr6 in S. pombe, or HDAC1 and HDAC2 in mammals), and at least one WD40 repeat protein (e.g. Ume1p in S. cerevisiae, Prw1 in S. pombe, or RbAp46 and RbAp48 in mammals). These complexes also contain a variable number of other proteins that direct histone binding, DNA binding, or add other functionality to the complex.

Identifier: GO:0070822
Parent terms: is a histone deacetylase complex; part of nuclear chromosome; part of chromatin
Aspect: cellular component
Evidence codes: IBA biological aspect of ancestor

Genes annotated directly: part of, IBA (5):
brms1lb, sap130b, brms1la, sap130a, phf12b
